microRNA set: estrous cycle (GO:0044849)
Species: Homo sapiens
Database: miEAA, GO Annotations indirect mature

microRNAs (76):
- hsa-miR-1207-5p
- hsa-miR-1229-3p
- hsa-miR-124-3p
- hsa-miR-1324
- hsa-miR-1343-5p
- hsa-miR-155-5p
- hsa-miR-17-5p
- hsa-miR-181a-5p
- hsa-miR-183-5p
- hsa-miR-185-3p
- hsa-miR-191-5p
- hsa-miR-192-5p
- hsa-miR-196a-5p
- hsa-miR-215-5p
- hsa-miR-221-3p
- hsa-miR-26b-5p
- hsa-miR-30a-5p
- hsa-miR-3126-5p
- hsa-miR-3150a-3p
- hsa-miR-3151-5p
- hsa-miR-3166
- hsa-miR-3175
- hsa-miR-320a-3p
- hsa-miR-320b
- hsa-miR-320c
- hsa-miR-320d
- hsa-miR-335-5p
- hsa-miR-3714
- hsa-miR-377-3p
- hsa-miR-4253
- hsa-miR-4278
- hsa-miR-4283
- hsa-miR-4429
- hsa-miR-4456
- hsa-miR-4468
- hsa-miR-4489
- hsa-miR-4492
- hsa-miR-4498
- hsa-miR-4505
- hsa-miR-4651
- hsa-miR-4667-5p
- hsa-miR-4700-5p
- hsa-miR-4731-5p
- hsa-miR-4761-3p
- hsa-miR-4763-3p
- hsa-miR-487a-3p
- hsa-miR-5001-5p
- hsa-miR-541-3p
- hsa-miR-5787
- hsa-miR-605-3p
- hsa-miR-608
- hsa-miR-6132
- hsa-miR-654-5p
- hsa-miR-6756-5p
- hsa-miR-6763-5p
- hsa-miR-6766-5p
- hsa-miR-6769a-5p
- hsa-miR-6769b-5p
- hsa-miR-6782-5p
- hsa-miR-6789-5p
- hsa-miR-6808-5p
- hsa-miR-6824-5p
- hsa-miR-6825-5p
- hsa-miR-6836-5p
- hsa-miR-6862-5p
- hsa-miR-6873-5p
- hsa-miR-6875-5p
- hsa-miR-6893-5p
- hsa-miR-762
- hsa-miR-7845-5p
- hsa-miR-8089
- hsa-miR-9-3p
- hsa-miR-92a-2-5p
- hsa-miR-92b-3p
- hsa-miR-939-5p
- hsa-miR-940
